neurodevelopmental disorder with dysmorphic facies and skeletal and brain abnormalities
Homo sapiens, GenCC gene-disease validity submissions

Identifier: MONDO:0859297

Genes (1):
- HNRNPR (heterogeneous nuclear ribonucleoprotein R): strong (autosomal dominant, Labcorp Genetics (formerly Invitae)) PMID:26795593 PMID:28714951; definitive (autosomal dominant, G2P) PMID:31079900; strong (autosomal dominant, PanelApp Australia) PMID:26795593 PMID:31079900; supportive (autosomal dominant, Orphanet) PMID:31079900
